Organism: Danio rerio
Source: FishEnrichr library GO Biological Process 2018
Set type: genes annotated to a Gene Ontology biological process

Genes (47):
aifm2, badb, baxa, baxb, bbc3, bcl10, bcl2l16, bida, bik, bmf1, bmf2, bnip3lb, casp2, casp3a, casp8, casp9, caspa, caspb, coa8, cradd, dusp6, esco2, fadd, fas, hdr,
igf2r, jmy, kctd13, lats1, lats2, melk, mtch2, pawr, phlda3, pmaip1, pycard, rad21a, rela, rps3, scrib, sirt2, tfap2b, tnfrsfa, tp53, tradd, zgc:110239, zgc:153993

Gene list: positive regulation of apoptotic process (GO:0043065)
